# Mesial Temporal Lobe Epilepsy With Hippocampal Sclerosis

Organism: Homo sapiens
Source: Harmonizome dataset DisGeNET Gene-Disease Associations
Set type: disease
Association: gene-disease associations curated from genetic association studies
Measurement: genetic association by data aggregation from genome-wide association and other genetic association studies

Genes (12):
- ABCB1 (ATP binding cassette subfamily B member 1)
- MVP (major vault protein)
- IL10 (interleukin 10)
- HLA-DRB1 (major histocompatibility complex, class II, DR beta 1)
- SCN1A (sodium voltage-gated channel alpha subunit 1)
- IL1B (interleukin 1 beta)
- CD34 (CD34 molecule)
- SLC6A4 (solute carrier family 6 member 4)
- ABCG2 (ATP binding cassette subfamily G member 2 (JR blood group))
- TNF (tumor necrosis factor)
- BRAF (B-Raf proto-oncogene, serine/threonine kinase)
- APOE (apolipoprotein E)

Link: https://www.disgenet.org/browser/0/1/0/C4749367
